fatty acid omega-1 hydroxylase activity
Mus musculus, Gene Ontology annotations

Catalysis of the reaction: an (omega-1)-ethyl fatty acid + O2 + reduced [NADPH--hemoprotein reductase] = an (omega-1)-hydroxy fatty acid + H+ + H2O + oxidized [NADPH--hemoprotein reductase].

Identifier: GO:0120502
Parent terms: is a oxidoreductase activity, acting on paired donors, with incorporation or reduction of molecular oxygen, reduced flavin or flavoprotein as one donor, and incorporation of one atom of oxygen
Child terms with annotated genes: long-chain fatty acid omega-1 hydroxylase activity (9); medium-chain fatty acid omega-1 hydroxylase activity (1)
Aspect: molecular function
Evidence codes: IEA electronic annotation

Genes annotated directly: enables, IEA (8):
- Cyp1a1 (cytochrome P450, family 1, subfamily a, polypeptide 1)
- Cyp1a2 (cytochrome P450, family 1, subfamily a, polypeptide 2)
- Cyp2e1 (cytochrome P450, family 2, subfamily e, polypeptide 1)
- Cyp2u1 (cytochrome P450, family 2, subfamily u, polypeptide 1)
- Cyp4a10 (cytochrome P450, family 4, subfamily a, polypeptide 10)
- Cyp4a12a (cytochrome P450, family 4, subfamily a, polypeptide 12a)
- Cyp4a12b (cytochrome P450, family 4, subfamily a, polypeptide 12B)
- Cyp4b1 (cytochrome P450, family 4, subfamily b, polypeptide 1)

Further genes annotated to more specific terms (6):
- Cyp2c50 (cytochrome P450, family 2, subfamily c, polypeptide 50)
- Cyp4f18 (cytochrome P450, family 4, subfamily f, polypeptide 18)
- Cyp2c37 (cytochrome P450, family 2. subfamily c, polypeptide 37)
- Cyp2c39 (cytochrome P450, family 2, subfamily c, polypeptide 39)
- Cyp2c38 (cytochrome P450, family 2, subfamily c, polypeptide 38)
- Cyp2c29 (cytochrome P450, family 2, subfamily c, polypeptide 29)
